Organism: Homo sapiens
Source: GenCC gene-disease validity submissions

Genes (1):
- VCP (valosin containing protein): strong (autosomal dominant, Labcorp Genetics (formerly Invitae)) PMID:15034582 PMID:18845250

Disease: inclusion body myopathy with Paget disease of bone and frontotemporal dementia type 1
Identifier: MONDO:0008178
